ZBTB3 (zinc finger and BTB domain containing 3)
Homo sapiens, ChEA3, GTEx co-expression library

Content: the 300 genes whose expression follows the factor's most closely across GTEx samples

Co-expressed genes (300):
MED18, ZSWIM3, NAIF1, BCDIN3D, ZNF490, TBCC, CLP1, HPS6, TIRAP, FADD, ZNF557, SWSAP1, TTI2, NME6, ZSWIM1, RAMAC, VMA12, ZNF319, GCC1, CENPBD1P, FRAT1, RMI1, ASTE1, ZDHHC12, PPP1R3D,
BLOC1S3, TMEM60, GEMIN7, MED11, CSTF1, C14orf93, ZNF408, SNX11, B9D2, FRAT2, COP1, MSRB1, STK16, PIK3CD-AS1, SLC31A2, ZSCAN16, SMG8, MAD2L1BP, KBTBD7, C6orf47, CHTF8, TIPE2, ZNF701, USP10, CIDEB,
IL10RB, TTC9C, AP5B1, SH3BP5L, S1PR4, ASB7, NLRP12, PTAFR, SOWAHD, CARD8-AS1, NLRC4, P2RY13, OXLD1, GPATCH3, C16orf54, NFAM1, ISY1, PYCARD, CDC123, TCEANC2, ZNF18, ZMAT5, ICAM3, ZNF341, TMPPE,
ARL11, ZNF619, NMI, TMEM102, TREML2, RAB3D, ARMC7, XKR8, ZNF341-AS1, FUT7, PEAK3, GNAT2, BORCS6, SPATA1, TLR8, NCF4-AS1, TRIM34, DDX28, TNPO3, ZNF230, RBBP5, ARHGDIB, VIM-AS1, NSUN5, MPPE1,
HAUS4, ZNF764, TLR6, TRIM21, POP4, KCNH7, VIPAS39, FASTKD3, SMUG1, FKBPL, MTX1, GEMIN7-AS1, IGSF6, PIGBOS1, NUDT16L2P, SLC22A4, LHX4, ST20, LAT2, MNDA, GAPT, TAF12, RNF167, LINC01547, CYB5R4,
QTGAL, CPPED1, KBTBD4, NCF1C, ABT1, LINC00528, SLC12A9, COMMD5, ZNF79, PARS2, ALOX12-AS1, CEACAM4, SELL, MYD88, AOAH-IT1, SIRPB2, GTF2E1, AQP9, SUPT4H1, GLT1D1, NRBF2, WRAP73, ALKBH4, DHRS13, TLR5,
CKLF, RASGRP4, CNEP1R1, FLOT2, MOB3A, TFIP11, PDSS1, CYB561D1, TALDO1, HCG27, YIPF1, TLR1, FPR1, SCYL3, RGS19, LILRA2, C19orf38, NFE2, MCEMP1, GCA, ZNF830, LINC02285, TRMO, NCF1B, MED31,
FCGR1BP, TNFRSF10C, GPR141, ZNF780A, MXD3, PPP1CA, GTF2H2C, TRIM25, KCNJ2, PFKFB4, SIGLEC9, ARID3A, NSUN3, LILRA5, ZBTB6, KLLN, LINC01410, TAF8, TLR9, RPS6KA1, PIRAT1, CLEC4E, WRAP53, BRMS1, IMPDH1,
MOCS3, SELPLG, MSL3, DOK3, CWF19L1, SHKBP1, HCK, H3-3A, KCNE3, TAS2R40, RINL, EVI2B, TMEM186, IL17RA, PPP4C, LINC01907, ZNF763, CORO1A, PLBD1, CD53, ARSG, AGTRAP, TMEM187, SLC9A8, TASL,
CARS2, NUDT22, FBXO6, NCF1, PPM1N, TRAPPC1, CCDC71, ZKSCAN4, IGFLR1, EIF1AD, TSEN34, ZBTB34, CLEC4D, KIAA2013, TMEM69, SRPK1, STXBP2, ALG6, USB1, VCPIP1, ALPL, ZC3H10, ARHGAP30, SLC7A6OS, NCF4,
ZSCAN32, CYBC1, NCF2, PIK3CG, GRK6, LINC01271, TOP3A, EXO5, FAM151B, NFE4, CRNKL1, DOK1, SNX20, MAPK14, NAA60, HK3, PIGB, HARBI1, KCNE1, ZNF746, C3orf62, CXCR2, MRPL53, GPN2, CSF3R,
HRH2, JAML, NME8, ZNF787, FBXO48, ST3GAL2, INKA2, SMCR8, LCP1, SDF2, ARMH2, MFAP1, CLEC4A, CCDC97, DDIAS, NMNAT1, ALOX5AP, CEP19, LIPN, BATF, CYP1B1-AS1, TOR1B, SDHAF3, NAIP, IRAK4
